# GO0061031 endodermal digestive tract morphogenesis

Organism: Homo sapiens
Source: miEAA, miRWalk GO mature

microRNAs (10):
hsa-miR-1-3p, hsa-miR-103a-3p, hsa-miR-124-3p, hsa-miR-125b-5p, hsa-miR-186-5p, hsa-miR-192-5p, hsa-miR-19b-1-5p, hsa-miR-215-5p, hsa-miR-378a-3p, hsa-miR-9-5p
